GO term: macrophage chemotaxis
Species: Sus scrofa
Database: Gene Ontology annotations
Description: The movement of a macrophage in response to an external stimulus.
Identifier: GO:0048246
Parent terms: is a leukocyte chemotaxis; is a macrophage migration
Aspect: biological process
Evidence codes: IBA biological aspect of ancestor; IEA electronic annotation; ISS sequence or structural similarity

Genes annotated directly (4):
- CCL3L1 (chemokine (C-C motif) ligand 3-like 1): involved in, ISS; IEA
- LOC100737180 (C-X-C motif chemokine 17): involved in, IBA
- LOC110260995 (C-X-C motif chemokine 17-like): involved in, IBA
- TAFA4 (TAFA chemokine like family member 4): involved in, IBA; IEA

Genes annotated directly: involved in, IEA (4):
CKLF CCL2 EDNRB EDN2
